GO term: negative regulation of gene expression
Species: Gallus gallus
Database: Gene Ontology annotations
Description: Any process that decreases the frequency, rate or extent of gene expression. Gene expression is the process in which a gene's coding sequence is converted into a mature gene product (protein or RNA).
Identifier: GO:0010629
Parent terms: is a regulation of gene expression; is a negative regulation of macromolecule biosynthetic process
Regulates: negatively regulates gene expression
Child terms with annotated genes: negative regulation of cytokine production (100); negative regulation of production of molecular mediator of immune response (8); mRNA catabolic process (89); transposable element silencing (18); post-transcriptional gene silencing (199); negative regulation of translation (77); regulatory ncRNA-mediated gene silencing (238); negative regulation of RNA splicing (13); negative regulation of gene expression, epigenetic (100); mRNA destabilization (57); negative regulation of protein maturation (6); negative regulation of miRNA processing (3); negative regulation of rRNA processing (1); negative regulation of tRNA processing (1)
Aspect: biological process
Further genes annotated only to more specific terms: 563
Evidence codes: IBA biological aspect of ancestor; IDA direct assay; IEA electronic annotation; IMP mutant phenotype; ISS sequence or structural similarity

Genes annotated directly (10):
- ANKRD1 (ankyrin repeat domain 1): involved in, IMP (part of skeletal muscle myoblast) PMID:24644428
- CER1 (cerberus 1, DAN family BMP antagonist): involved in, IMP PMID:10499580
- GH (growth hormone): involved in, IDA (occurs in uterine tube magnum; occurs in avian uterine tube isthmus) PMID:24744268
- HMGB2 (high mobility group box 2): involved in, ISS; IEA
- LEP (leptin): involved in, IDA (occurs in hypothalamus) PMID:15907812
- OLFM1 (olfactomedin 1): involved in, IMP (happens during cardiac epithelial to mesenchymal transition) PMID:23264563
- PARP9 (poly(ADP-ribose) polymerase family member 9): involved in, IBA; IEA
- TBK1 (TANK binding kinase 1): involved in, ISS
- TBX20 (T-box 20): involved in, IDA (occurs in endocardial cushion) PMID:17064679
- WNT11 (Wnt family member 11): involved in, IMP (occurs in dermomyotome) PMID:24671096

Genes annotated directly: involved in, IEA (114):
A0A8V0XAB0, A0A8V0YHD2, AES, ANXA7, APP, ATOH8, ATP2B4, AURKB, BMP2, BMP4, CD28, CD34, CD36, CD3E, CHD4, CILP, CLDN19, CLDN5, CNOT7, CPNE1, CREB3L1, CRKL, CTCF, CTNNB1, DDRGK1,
DGKQ, DICER1, DIP2A, DLL4, DNMT1, ERP29, ESR1, FBXW7, FERMT1, FGF19, FOXP1, FYN, GATA2, GATA4, GATA5, GPER1, HAND2, HBS1L, HDAC1, HIF1A, HINFP, HNRNPK, HNRNPKL, HRAS, ID2,
IGF1, INFG, KDM4A, KDR, LGMN, LIN28A, LIN28B, LOC769000, LRP3, MIF, MYCN, NFKB1, NKX3-1, NOCT, NOS2, NOTCH1, NOTCH2, NR0B2, OPRD1, OTUD5, OVOL3, PARK2, PARK7, PAWR, PDCD10,
PGR, PICALM, PLAG1, POU3F2, POU4F1, PPARG, PRKAA2, PSEN1, PTBP1, PTH, PTPN22, PTRH2, RACK1, RBMS3, REL, REST, SAMD7, SFRP1, SFRP2, SHH, SIRT1, SMAD2, SMCR8, SOX11, STAT3,
STC2, STOX1, TARDBP, TFAP4, TGFB2, TP53INP1, TTBK1, VPS35, YAP1, YY2, ZC3H12A, ZNF148, ZNF410, ZNF503

Genes annotated directly: involved in, IBA (6):
CCDC3 A0A8V0ZF08 A0A8V0ZUP5 SETDB1 DDX3X SETDB2
